molt defect
Caenorhabditis elegans, WormBase phenotype annotations

Animals exhibit defects in the process of periodic shedding, of part or all of its cuticle, during cuticle replacement that punctuates each larval stage.

Identifier: WBPhenotype:0000638
Parent terms: is a molt variant
Child terms with annotated genes: cuticle shedding defect (6); L1 L2 molt defect (4); L4 adult molt defect (3)

Genes whose perturbation gives this phenotype (273):
- pas-6: (RNAi) WBPaper00026763
- unc-52: (RNAi) WBPaper00026763
- K12H4.t1: (RNAi) WBPaper00005654
- glp-4: (RNAi) WBPaper00026763
- mua-6 (Intermediate filament protein ifa-2): (RNAi) WBPaper00005654; (RNAi) WBPaper00026763; (RNAi) WBPaper00053771
- let-7: (allele) WBPaper00031590
- snu-66: (RNAi) WBPaper00026763
- nbs-1: (RNAi) WBPaper00026763
- bli-1 (Cuticle collagen bli-1): (RNAi) WBPaper00026763
- mam-1 (MAM domain-containing protein): (RNAi) WBPaper00026763
- smgl-1: (RNAi) WBPaper00026763
- wrt-4: (RNAi) WBPaper00026841
- csnk-1: (allele) WBPaper00065304
- rpl-15: (RNAi) WBPaper00026763
- ptr-3: (RNAi) WBPaper00026841
- vha-19: (RNAi) WBPaper00026763
- wrt-6: (RNAi) WBPaper00026841
- let-19: (RNAi) WBPaper00024228
- F38A1.8: (RNAi) WBPaper00026763
- mlt-9: (RNAi) WBPaper00005654; (RNAi) WBPaper00006395; (RNAi) WBPaper00026763
- T25B9.9: (RNAi) WBPaper00026763
- adr-1: (RNAi) WBPaper00026763
- lrp-1: (RNAi) WBPaper00024460; (RNAi) WBPaper00006219; (RNAi) WBPaper00026763
- rbd-1: (RNAi) WBPaper00005532; (RNAi) WBPaper00006468
- cacn-1: (allele) WB:WBVar00251825; (RNAi) WBPaper00029258
- hog-1: (RNAi) WBPaper00026841
- lin-12: (allele) WBPaper00031590
- egal-1: (RNAi) WBPaper00006395
- anc-1: (RNAi) WBPaper00005654; (RNAi) WBPaper00024497; (RNAi) WBPaper00029258
- top-1 (DNA topoisomerase 1): (RNAi) WBPaper00004402
- C23G10.10: (RNAi) WBPaper00026763
- mog-7: (RNAi) WBPaper00029258
- ptr-16: (RNAi) WBPaper00026841
- mfap-1: (RNAi) WBPaper00029258
- icd-2: (RNAi) WBPaper00004402
- syf-3: (RNAi) WBPaper00026763; (RNAi) WBPaper00029258
- copz-1: (RNAi) WBPaper00026763
- vha-9: (RNAi) WBPaper00026763
- pod-2: (RNAi) WBPaper00026763
- rbm-22: (RNAi) WBPaper00029258
- srxa-1: (RNAi) WBPaper00004538
- ptr-18: (RNAi) WBPaper00026841
- tpst-1: (RNAi) WBPaper00041895
- pbs-5: (RNAi) WBPaper00026763
- 21ur-15445: (allele) WBPaper00029049
- rps-14: (RNAi) WBPaper00026763
- mgrn-1: (RNAi) WBPaper00005654
- sec-20: (RNAi) WBPaper00005654; (RNAi) WBPaper00026763
- mog-5: (RNAi) WBPaper00026763
- gsp-2: (RNAi) WBPaper00026763
- ptr-10: (RNAi) WBPaper00026841
- sand-1: (allele) WBPaper00028972
- dnj-25: (RNAi) WBPaper00004538
- grd-10: (RNAi) WBPaper00026841
- K09E4.1 (Protein kinase domain-containing protein): (RNAi) WBPaper00029258
- sca-1: (RNAi) WBPaper00026763
- rps-11: (RNAi) WBPaper00026763
- prp-9: (RNAi) WBPaper00029258
- rab-7: (RNAi) WBPaper00028972
- grd-8: (RNAi) WBPaper00026841
- pan-1: (RNAi) WBPaper00026763
- ptr-1: (RNAi) WBPaper00026841
- sar-1: (RNAi) WBPaper00026763
- rpl-27: (RNAi) WBPaper00026763
- E03H4.8: (RNAi) WBPaper00026763
- F56C9.12: (RNAi) WBPaper00026763
- ptr-22: (RNAi) WBPaper00026841
- F33D11.10: (RNAi) WBPaper00029258
- smn-1: (RNAi) WBPaper00003775; (RNAi) WBPaper00028478
- uaf-2: (RNAi) WBPaper00029258
- rps-21: (RNAi) WBPaper00026763
- wrt-1: (RNAi) WBPaper00026841
- fln-2: (RNAi) WBPaper00005654; (RNAi) WBPaper00026763
- cpz-1: (RNAi) WBPaper00006379
- Y116A8C.50: (RNAi) WBPaper00029258
- spt-16: (RNAi) WBPaper00026763
- T07D10.1: (RNAi) WBPaper00026763
- ptc-1 (Protein patched homolog 1;SSD domain-containing protein): (RNAi) WBPaper00026841
- ptr-2: (RNAi) WBPaper00026841
- cdk-2: (RNAi) WBPaper00005654
- vha-4: (RNAi) WBPaper00026763
- kin-2: (RNAi) WBPaper00026763
- smg-6: (RNAi) WBPaper00026763
- inpp-1: (RNAi) WBPaper00026763
- C42D8.13: (allele) WBPaper00037623
- sluh-7: (RNAi) WBPaper00005654; (RNAi) WBPaper00026763; (RNAi) WBPaper00029258
- sec-11: (RNAi) WBPaper00026763
- lron-9: (RNAi) WBPaper00029258
- snap-1: (RNAi) WBPaper00026763
- F13E6.2: (RNAi) WBPaper00029258
- grd-4: (RNAi) WBPaper00026841
- cuti-1: (RNAi) WBPaper00033062
- snr-6: (RNAi) WBPaper00029258
- vab-19: (RNAi) WBPaper00006395
- egl-18: (RNAi) WBPaper00004833
- sec-61.G: (RNAi) WBPaper00026763
- pat-12: (RNAi) WBPaper00026763
- spcs-3: (RNAi) WBPaper00005654; (RNAi) WBPaper00026763
- vps-37: (RNAi) WBPaper00005654; (RNAi) WBPaper00026763
- ptr-23: (RNAi) WBPaper00026763; (RNAi) WBPaper00026841
- let-858: (RNAi) WBPaper00026763
- bli-5: (RNAi) WBPaper00026763; (RNAi) WBPaper00027125
- rps-23: (RNAi) WBPaper00026763
- prp-31: (RNAi) WBPaper00029258
- ptr-8: (RNAi) WBPaper00026841
- rps-10: (RNAi) WBPaper00026763
- prp-6: (RNAi) WBPaper00029258
- ptr-14: (RNAi) WBPaper00026841
- eif-4A3: (RNAi) WBPaper00026763; (RNAi) WBPaper00029258
- alg-1: (RNAi) WBPaper00026763
- ptr-20: (RNAi) WBPaper00026841
- mdt-28: (RNAi) WBPaper00026763
- nas-36: (RNAi) WBPaper00024242; (RNAi) WBPaper00026763
- pfs-2: (RNAi) WBPaper00026763
- K11H12.12: (RNAi) WBPaper00026763
- grd-7: (RNAi) WBPaper00026841
- mlt-10 (Molting protein mlt-10): (allele) WBPaper00036066
- dab-1: (RNAi) WBPaper00006219
- dpy-22 (Mediator of RNA polymerase II transcription subunit 12): (RNAi) WBPaper00024228
- cars-1: (RNAi) WBPaper00004402; (RNAi) WBPaper00026763
- noah-2: (RNAi) WBPaper00026763
- ZK686.3: (RNAi) WBPaper00026763
- isy-1: (RNAi) WBPaper00029258
- pas-1: (RNAi) WBPaper00026763
- F10C1.t2: (RNAi) WBPaper00026763
- calu-1: (allele) WB:WBVar00250748; (RNAi) WBPaper00005654; (RNAi) WBPaper00026763
- ifc-2 (IF rod domain-containing protein;Intermediate Filament, C;Intermediate filament protein ifc-2): (RNAi) WBPaper00026763
- qua-1: (allele) WBPaper00027129; (RNAi) WBPaper00005654; (RNAi) WBPaper00006395; 3 more
- F53G12.4 (LisH domain-containing protein): (RNAi) WBPaper00004402; (RNAi) WBPaper00026763
- wrt-2 (WaRThog (hedgehog-like family)): (RNAi) WBPaper00026841
- rps-3: (RNAi) WBPaper00026763
- C37C3.2: (RNAi) WBPaper00026763
- crim-1: (allele) WB:WBVar00251144; (RNAi) WBPaper00026763
- spcs-2: (RNAi) WBPaper00026763
- bli-3: (RNAi) WBPaper00004402; (RNAi) WBPaper00006395; (RNAi) WBPaper00026763
- lin-29: (allele) WBPaper00031590
- let-805: (RNAi) WBPaper00026763
- arf-5: (RNAi) WBPaper00005654; (RNAi) WBPaper00026763
- mlt-8: (RNAi) WBPaper00026763
- pros-1: (RNAi) WBPaper00005654
- mlt-11: (RNAi) WBPaper00026763
- vha-15: (RNAi) WBPaper00026763
- rme-8: (RNAi) WBPaper00004402; (RNAi) WBPaper00026763; (RNAi) WBPaper00004509
- pdi-6 (Protein disulfide-isomerase A6 homolog): (allele) WBPaper00044826
- rab-1: (RNAi) WBPaper00026763
- F42A8.1: (RNAi) WBPaper00026763
- B0348.1: (RNAi) WBPaper00026763
- grd-2: (RNAi) WBPaper00026841
- pst-1 (Adenosine 3'-phospho 5'-phosphosulfate transporter 1): (allele) WBPaper00001474; (allele) WBPaper00035477
- rpl-18: (RNAi) WBPaper00026763
- cel-1: (RNAi) WBPaper00004402
- skp-1: (RNAi) WBPaper00005345; (RNAi) WBPaper00026763
- wrt-5: (RNAi) WBPaper00026841
- vha-8: (RNAi) WBPaper00026763
- vps-24: (RNAi) WBPaper00006395
- ptr-4: (RNAi) WBPaper00026763; (RNAi) WBPaper00026841
- ptr-12 (SSD domain-containing protein): (RNAi) WBPaper00026841
- F32D8.13 (Phosphomevalonate kinase): (RNAi) WBPaper00026763
- ceh-6: (RNAi) WBPaper00004402; (RNAi) WBPaper00026763; (RNAi) WBPaper00004509
- glf-1: (RNAi) WBPaper00026763
- vps-45: (allele) WBPaper00029049
- cdt-2: (RNAi) WBPaper00026763
- ptr-13: (RNAi) WBPaper00026841
- noah-1: (RNAi) WBPaper00026763
- F49C12.12: (RNAi) WBPaper00026763
- sec-23: (RNAi) WBPaper00006236; (RNAi) WBPaper00026763
- elo-5: (RNAi) WBPaper00026763
- clc-1: (RNAi) WBPaper00026763
- F46H5.11: (RNAi) WBPaper00026841
- imb-3: (RNAi) WBPaper00026763
- let-711: (RNAi) WBPaper00026763
- H06I04.8: (RNAi) WBPaper00026763
- acn-1: (RNAi) WBPaper00006295; (RNAi) WBPaper00026763
- dmd-5: (RNAi) WBPaper00026763
- let-92: (RNAi) WBPaper00026763
- stc-1: (RNAi) WBPaper00005654; (RNAi) WBPaper00026763
- slc-9B.1: (RNAi) WBPaper00005654
- ins-17: (RNAi) WBPaper00026763
- grd-3: (RNAi) WBPaper00026841
- dre-1: (RNAi) WBPaper00026763; (RNAi) WBPaper00029151
- copd-1: (RNAi) WBPaper00026763
- dyn-1: (RNAi) WBPaper00005654; (RNAi) WBPaper00026763
- sftb-2: (RNAi) WBPaper00026763
- tfg-1: (RNAi) WBPaper00026763
- ptc-3: (RNAi) WBPaper00026841
- E02D9.1: (RNAi) WBPaper00004402
- rpn-7 (26S proteasome non-ATPase regulatory subunit 6): (RNAi) WBPaper00026763
- atad-3: (RNAi) WBPaper00026763
- paxt-1 (Partner of xrn-2 protein 1): (RNAi) WBPaper00044759
- rpl-32: (RNAi) WBPaper00026763
- sly-1: (RNAi) WBPaper00026763
- mlt-7: (allele) WBPaper00033104; (RNAi) WBPaper00026763; (RNAi) WBPaper00041607; 1 more
- sru-12: (RNAi) WBPaper00026763
- vps-32.1: (RNAi) WBPaper00026763
- nhr-25: (RNAi) WBPaper00024419; (RNAi) WBPaper00026763
- grd-1: (RNAi) WBPaper00026841
- xrn-2: (RNAi) WBPaper00005654; (RNAi) WBPaper00026763
- rps-3A: (RNAi) WBPaper00026763
- grd-5 (Ground-like domain-containing protein): (RNAi) WBPaper00026841
- eas-1: (RNAi) WBPaper00026763
- cdc-5L: (RNAi) WBPaper00026763
- rps-6: (RNAi) WBPaper00026763
- subs-4: (RNAi) WBPaper00026763
- ptr-21: (RNAi) WBPaper00026841
- vha-11: (RNAi) WBPaper00026763
- F28D1.13: (RNAi) WBPaper00026763
- eftu-2: (RNAi) WBPaper00029258
- T19B10.2: (RNAi) WBPaper00026763
- rpsa-1 (Small ribosomal subunit protein uS2): (RNAi) WBPaper00026763
- apl-1: (allele) WBPaper00029072; (allele) WBPaper00037623
- mup-4: (RNAi) WBPaper00026763
- rab-5 (small monomeric GTPase): (RNAi) WBPaper00026763
- ptr-6: (RNAi) WBPaper00026841
- R06A10.1: (RNAi) WBPaper00026763
- T01C3.11: (RNAi) WBPaper00026763
- lir-1: (RNAi) WBPaper00005654; (RNAi) WBPaper00026763
- vha-5: (RNAi) WBPaper00026763
- fbn-1: (allele) WB:WBVar00249339; (RNAi) WBPaper00005654; (RNAi) WBPaper00026763
- K11H12.13: (RNAi) WBPaper00026763
- myrf-1: (allele) WBPaper00051143
- lin-41: (allele) WBPaper00031590; (RNAi) WBPaper00031590
- cbp-1: (RNAi) WBPaper00026763
- snr-5: (RNAi) WBPaper00026763
- bed-3: (allele) WBPaper00035599; (RNAi) WBPaper00026763
- adt-2: (allele) WB:WBVar00249997; (RNAi) WBPaper00026763
- nhr-23: (allele) WBPaper00065319; (RNAi) WBPaper00004742; (RNAi) WBPaper00026763; 2 more
- rps-15A: (RNAi) WBPaper00026763
- srxa-6: (RNAi) WBPaper00004538
- ifb-1: (RNAi) WBPaper00005654; (RNAi) WBPaper00026763
- lag-1 (Suppressor of hairless protein homolog): (RNAi) WBPaper00005654; (RNAi) WBPaper00026763
- lev-11: (RNAi) WBPaper00026763
- rpl-31: (RNAi) WBPaper00026763
- nas-37: (RNAi) WBPaper00005654; (RNAi) WBPaper00024242; (RNAi) WBPaper00026763; 2 more
- T19A5.3: (RNAi) WBPaper00026763
- pyr-1: (RNAi) WBPaper00005654; (RNAi) WBPaper00026763
- rpl-23: (RNAi) WBPaper00026763
- rps-16: (RNAi) WBPaper00026763
- rpl-36A: (RNAi) WBPaper00026763
- mog-4: (RNAi) WBPaper00029258
- rpl-14: (RNAi) WBPaper00026763
- K06A4.6: (RNAi) WBPaper00026763
- bus-8B: (allele) WBPaper00031667; (RNAi) WBPaper00005654; (RNAi) WBPaper00026763
- imp-2: (RNAi) WBPaper00024460
- tax-4: (allele) WB:WBVar00145030
- sor-1: (RNAi) WBPaper00026763
- vha-3: (RNAi) WBPaper00026763
- K11D9.5: (RNAi) WBPaper00026763
- hmgs-1: (RNAi) WBPaper00026763
- prp-8 (Pre-mRNA-splicing factor 8 homolog): (RNAi) WBPaper00029258
- tag-297: (RNAi) WBPaper00006395
- vps-11: (RNAi) WBPaper00005654
- mage-1: (RNAi) WBPaper00026763
- ndub-8: (RNAi) WBPaper00026763
- pas-7: (RNAi) WBPaper00026763
- ptr-5 (SSD domain-containing protein): (RNAi) WBPaper00026841
- cchl-1: (RNAi) WBPaper00026763
- H06I04.9: (RNAi) WBPaper00026763
- bli-4: (RNAi) WBPaper00004402; (RNAi) WBPaper00006395; (RNAi) WBPaper00026763
- hgrs-1: (allele) WBPaper00026641; (RNAi) WBPaper00026641
- vps-4: (RNAi) WBPaper00006395
- rps-28: (RNAi) WBPaper00026763
- F32B5.9: (RNAi) WBPaper00006379
- rnh-1.0: (RNAi) WBPaper00006395
- duox-2: (RNAi) WBPaper00004402; (RNAi) WBPaper00006395; (RNAi) WBPaper00026763
- srd-16: (RNAi) WBPaper00026841
- rps-27A: (RNAi) WBPaper00026763
- ran-4 (putative nuclear transport factor 2): (RNAi) WBPaper00026763
- rps-19: (RNAi) WBPaper00026763
- R06A10.5: (RNAi) WBPaper00026763
- dpy-23: (RNAi) WBPaper00005654; (RNAi) WBPaper00026763
- mir-5552: (RNAi) WBPaper00029258
- grd-9 (Ground-like domain-containing protein): (RNAi) WBPaper00026841
- plrg-1: (RNAi) WBPaper00026763

Further genes annotated to more specific terms (8):
- vha-12 (V-type proton ATPase subunit B 1)
- cki-1 (Cyclin-dependent kinase inhibitor 1)
- let-54
- mab-9 (T-box protein 12)
- daf-9 (3-ketosteroid oxygenase;Cytochrome P450)
- let-454
- hsd-2 (3-beta hydroxysteroid dehydrogenase/isomerase domain-containing protein)
- let-473
